Disease: auditory neuropathy, autosomal dominant 2
Species: Homo sapiens
Database: GenCC gene-disease validity submissions
Identifier: MONDO:0957279

Genes (1):
- ATP11A (ATPase phospholipid transporting 11A): strong (autosomal dominant, Labcorp Genetics (formerly Invitae)) PMID:35278131 PMID:36300302
